Organism: Homo sapiens
Source: miEAA, NPInter mature

microRNAs (72):
hsa-miR-1-3p hsa-miR-106b-3p hsa-miR-10b-3p hsa-miR-1253 hsa-miR-125b-2-3p hsa-miR-130a-3p hsa-miR-130b-3p hsa-miR-1324 hsa-miR-140-3p hsa-miR-144-3p hsa-miR-148a-3p hsa-miR-148b-3p hsa-miR-152-3p hsa-miR-16-1-3p hsa-miR-181a-3p hsa-miR-181b-5p hsa-miR-181c-3p hsa-miR-181d-5p hsa-miR-1972 hsa-miR-19a-3p hsa-miR-19b-1-5p hsa-miR-204-5p hsa-miR-2053 hsa-miR-206 hsa-miR-211-5p
hsa-miR-2115-3p hsa-miR-23a-3p hsa-miR-23b-3p hsa-miR-23c hsa-miR-26a-1-3p hsa-miR-26b-3p hsa-miR-298 hsa-miR-299-3p hsa-miR-301a-3p hsa-miR-301b-3p hsa-miR-302b-3p hsa-miR-302d-3p hsa-miR-31-3p hsa-miR-3128 hsa-miR-3154 hsa-miR-3166 hsa-miR-330-3p hsa-miR-374a-3p hsa-miR-374b-3p hsa-miR-377-3p hsa-miR-382-3p hsa-miR-4262 hsa-miR-4295 hsa-miR-454-3p hsa-miR-491-3p
hsa-miR-518a-3p hsa-miR-519a-3p hsa-miR-519b-3p hsa-miR-519c-3p hsa-miR-527 hsa-miR-542-3p hsa-miR-543 hsa-miR-544a hsa-miR-548l hsa-miR-552-3p hsa-miR-570-3p hsa-miR-578 hsa-miR-586 hsa-miR-589-3p hsa-miR-599 hsa-miR-613 hsa-miR-626 hsa-miR-646 hsa-miR-650 hsa-miR-7-1-3p hsa-miR-7-2-3p hsa-miR-885-3p

microRNA set: STX12
